# mitochondrial complex IV deficiency nuclear type 22

Organism: Danio rerio
Source: Alliance of Genome Resources disease annotations
Evidence codes: IEA electronic annotation

A COX deficiency, benign infantile mitochondrial myopathy that has material basis in homozygous mutation in the COX16 gene on chromosome 14q24.2.

Associated genes (1):
- cox16 (cytochrome c oxidase assembly factor COX16): implicated via orthology, IEA based on COX16 (Hsa)

Identifier: DOID:0070507
Synonyms: MC4DN22
Parent terms: is a autosomal recessive disease; is a COX deficiency, benign infantile mitochondrial myopathy
